Organism: Danio rerio
Source: FishEnrichr library GO Biological Process 2018
Set type: genes annotated to a Gene Ontology biological process

Genes (13):
- abraxas1 (abraxas 1, BRCA1 A complex subunit)
- babam1 (BRISC and BRCA1 A complex member 1)
- babam2 (BRISC and BRCA1 A complex member 2)
- eya1 (EYA transcriptional coactivator and phosphatase 1)
- eya2 (EYA transcriptional coactivator and phosphatase 2)
- eya3 (EYA transcriptional coactivator and phosphatase 3)
- eya4 (EYA transcriptional coactivator and phosphatase 4)
- fam168a (family with sequence similarity 168 member A)
- rnf168 (ring finger protein 168)
- rnf8 (ring finger protein 8, E3 ubiquitin protein ligase)
- rps3 (ribosomal protein S3)
- ube2nb (ubiquitin-conjugating enzyme E2Nb)
- uimc1 (ubiquitin interaction motif containing 1)

Set: positive regulation of DNA repair (GO:0045739)
